Gene set: RPS6KB1
Organism: Homo sapiens
Source: Enrichr library KEA 2015
Set type: substrates of a kinase
Resource: http://amp.pharm.mssm.edu/Enrichr

Genes (33):
- RICTOR (RPTOR independent companion of MTOR complex 2)
- TP63 (tumor protein p63)
- CAMK2D (calcium/calmodulin dependent protein kinase II delta)
- CAD (carbamoyl-phosphate synthetase 2, aspartate transcarbamylase, and dihydroorotase)
- EIF4B (eukaryotic translation initiation factor 4B)
- RPS6KA3 (ribosomal protein S6 kinase A3)
- NDRG2 (NDRG family member 2)
- RPS6KA2 (ribosomal protein S6 kinase A2)
- RPS6KB1 (ribosomal protein S6 kinase B1)
- IRS1 (insulin receptor substrate 1)
- ZBTB49 (zinc finger and BTB domain containing 49)
- CREM (cAMP responsive element modulator)
- PDCD4 (programmed cell death 4)
- RPS6KA1 (ribosomal protein S6 kinase A1)
- BACH2 (BACH transcriptional regulator 2)
- MTOR (mechanistic target of rapamycin kinase)
- MDM2 (MDM2 proto-oncogene)
- ESR1 (estrogen receptor 1)
- MXD1 (MAX dimerization protein 1)
- CCT2 (chaperonin containing TCP1 subunit 2)
- FMR1 (fragile X messenger ribonucleoprotein 1)
- EEF2K (eukaryotic elongation factor 2 kinase)
- NCBP1 (nuclear cap binding protein subunit 1)
- RPS6 (ribosomal protein S6)
- GSK3B (glycogen synthase kinase 3 beta)
- DAGLA (diacylglycerol lipase alpha)
- DEPTOR (DEP domain containing MTOR interacting protein)
- STK11 (serine/threonine kinase 11)
- POLDIP3 (DNA polymerase delta interacting protein 3)
- GRIA1 (glutamate ionotropic receptor AMPA type subunit 1)
- PDPK1 (3-phosphoinositide dependent protein kinase 1)
- FADD (Fas associated via death domain)
- MAPT (microtubule associated protein tau)
